Therapeutic Target Database, patented-recorded target

Drugs by highest clinical status
Patented: PMID26394986-Compound-56 (inhibitor); Indirubin derivative 1 (inhibitor); PMID26394986-Compound-57 (inhibitor); Platinum IV complexe 1 (inhibitor); PMID26394986-Compound-10 (inhibitor)

Function: Involved in cytosolic signalling and in mediating the expression of specific genes. Aberrant STAT5 activity has been shown to be closely connected to a wide range of human cancers, and silencing this aberrant activity is an area of active research in medicinal chemistry.
Synonyms: Signal transducer and activator of transcription 5
Gene: STAT5A; STAT5B
Target: Signal transducer and activator of transcription 5 (STAT5)
